Organism: Candida albicans SC5314
Source: Candida Genome Database phenotype annotations

Genes whose perturbation gives this phenotype (4):
- NUO2 (Nuo2p): null, homozygous diploid, classical genetics, Higher % of cells in S phase than wild type PMID:38592962
- NUO1 (Nuo1p): null, homozygous diploid, classical genetics, Higher % of cells in S phase than wild type PMID:38592962
- NDH51 (Ndh51p): null, homozygous diploid, classical genetics, Higher % of cells in S phase than wild type PMID:38592962
- QCE1: null, homozygous diploid, classical genetics, Lower % of cells in S phase than wild type PMID:38592962

Phenotype: cell cycle progression in S phase: abnormal
Progression of cells through S phase, the part of the mitotic cell cycle where DNA synthesis occurs.
